GO term: alpha-catenin binding
Species: Canis lupus familiaris
Database: Gene Ontology annotations
Description: Binding to catenin complex alpha subunit.
Identifier: GO:0045294
Parent terms: is a protein binding
Aspect: molecular function
Evidence codes: IBA biological aspect of ancestor; IEA electronic annotation

Genes annotated directly (4):
- CDH26 (cadherin 26): enables, IEA
- CTNNB1 (catenin beta 1): enables, IBA; IEA
- PKP2 (plakophilin 2): enables, IEA
- VCL (vinculin): enables, IBA; IEA
